Organism: Homo sapiens
Source: Harmonizome dataset Pathway Commons Protein-Protein Interactions
Set type: interacting protein
Association: protein-protein associations from low-throughput or high-throughput protein-protein interaction data
Measurement: association by data aggregation

Genes (718):
GNAI2, IKBKB, ATP6V1A, RAB5C, AIMP1, DHX9, XPO4, XRCC4, PPP2R5E, CSTF3, SFPQ, OTULINL, B3GNT1, ARHGAP4, ATP1B3, ASPH, CTPS2, SQOR, ALDH1L2, IPO9, TRIM28, DDOST, DNAJA1, RDH11, ELOC,
CCT2, KPNB1, MED23, SYNCRIP, TUBB8, WRNIP1, EPHX1, LETM1, CCT4, HIGD1A, KIF5B, SSR1, RPL7, BAG2, CCT8, NOMO1, ACTN4, RPL29, VAT1, IPO7, PYCR2, CAMK2D, PSMC4, CLPB, DDX6,
NDUFA8, MED16, TRAFD1, DNAJB12, SRPRA, PTOV1, ESYT1, ATP5MF, STIP1, GTF3C6, MCM4, HSP90AA1, HSP90AB4P, XRCC6, SSR3, COL17A1, GFPT2, TPP1, LPCAT2, WASHC5, HNRNPR, PRMT5, PDCD6IP, NIPSNAP1, FASN,
RPL13, PDIA6, SNRPF, CTPS1, ATAD3C, RNPEP, POLR2H, EIF3I, ATP6V1B2, ADRM1, CYFIP2, TARS1, SLC25A11, HECTD1, RCN2, BAIAP2, SPTLC1, CLGN, SLC25A1, HSPH1, ALDH2, MCM6, ADK, GCN1, RPL23,
CANX, SCO2, ATP2A3, SCFD1, COPE, PPP2CA, CARD9, USP15, ATP5F1C, TUBB2B, EIF4G1, SCFD2, DYNC1LI2, ALDH3A2, TUBAL3, CAPZA1, POLDIP2, RTN4, KDELR2, PDHA1, RPL3, CLN6, ATP6V1H, IPO8, ARMC8,
TBC1D15, NEK9, ATP1A3, RPN2, GRK3, AUP1, BZW2, GTF3C1, ACSL1, RBBP4, IKBKG, S100A11, TOMM22, UBA7, SLC2A1, SERPINB4, MED9, RAB5B, CCT3, MED27, ANXA1, CYP51A1, ALAD, HLA-C, PGAM5,
ACOT8, SDHA, TNPO1, MYO1E, SFXN3, UBA1, AP2B1, OPLAH, FANCI, GNPAT, EIF4A2, SLC1A5, TCP1, TUBB1, PTK2B, ELMO2, TOMM70, CYFIP1, SLC25A4, HSPBP1, RPL18, GART, IDH2, CLPX, AGPS,
RBM25, DYNC1LI1, NSF, ATL3, VPS13A, APMAP, PTGES2, SURF4, CNOT11, KHSRP, TRAP1, HEATR3, ATP5PB, STT3B, ATP2B1, SLC25A33, SACM1L, PHGDH, ACLY, MED13L, COLGALT1, RPL17, MOGS, ATP5MK, CSTF1,
CDIPT, SFN, SCYL1, PHB2, CCNC, SGPL1, GCDH, POLR2A, CIP2A, UNC45A, PSMD13, UBE3C, IARS1, NCSTN, SLC16A1, ACTG1, LYPLAL1, PABPC3, PPP1CB, IRS4, GLUD1, PTPRD, RPL31, PRKACB, TIMMDC1,
EMD, LAGE3, HSD17B12, MAPK1, RARS1, IMPDH2, MYH9, ATP2B3, XRN2, CCDC85C, GNAO1, POLR2B, TUBB3, GMPS, LRPPRC, TIMM50, AP2A2, RPL6, COPB2, XRCC5, DDB1, HNRNPH1, CORO7, DNM3, FOXK2,
PSMD2, CAPRIN1, TUBB6, CFL1, EIF3B, OSGEP, RPL5, IDH1, AARS1, PPT1, YTHDF1, ALG1, AP1G1, BSG, CEPT1, GALK1, TUBB4B, MAGED1, PSMC6, HEATR1, PDHB, SERPINH1, PRKACA, HSPA4, RBBP7,
ATP1A2, HSP90AA2P, ACTG2, TUBA1B, AP2M1, RAB6A, HSPB1, SERPINB8, NCKAP1L, HSPA4L, PAICS, ATP1A4, TRIP13, SART3, PPA2, ERLIN1, AKAP8L, DHCR24, CCT5, SLC25A13, TMX1, RHBDD2, IKBIP, EFTUD2, HAT1,
TARS2, RPS6KA1, SCCPDH, AIFM1, DNAJB1, CYRIB, AURKB, LMBR1, PPP2R5C, DNAJC9, CLTC, PLOD1, HSP90AB2P, UBE2S, KIF5A, TOR1AIP1, CAP1, HADHA, IMMT, EIF3F, KARS1, DNM1L, AP1B1, MTHFD2, CTNNB1,
KTN1, MED8, ZMPSTE24, SLC25A5, PABPC4, ERP44, LZTR1, EPRS1, HACD3, GNAL, RAB7A, ACSL3, TMED10, CLPTM1, OGDHL, SEC63, HNRNPM, DNAJA2, KPNA2, SLC25A24, MYO1F, RAD23B, MDN1, PSMD3, PFKL,
YWHAZ, TBCD, PPP6C, DBR1, NUP93, HSPD1, MAD2L1, NCLN, CDK19, MED14, FANCD2, HSP90AA4P, LCP1, CPSF6, RAB14, SLC39A7, TNPO2, LANCL1, AGK, YWHAE, TM9SF4, AGPAT5, GNAI3, ARFGEF2, SPTLC2,
PFKP, MSH2, CUL4A, RPLP0, NRDC, KLHDC2, PPP2R2A, BCAP31, PRKDC, STUB1, TP53, CTNNA1, EEF1G, DDX20, EIF3H, DHRS7B, CAT, DYNC1H1, MTX1, FOXK1, MED24, CERS1, RAB4A, CHI3L1, TTI1,
PLAA, PSMC3, MCM2, HADHB, HSPA9, TIMM13, COPA, DOCK8, PTPN1, HSP90AB1, PGRMC1, NOS2, EGFR, HSPA5, KIF5C, NUP205, SERAC1, SLC3A2, STAT1, PRKAR2A, BAG6, AFG3L2, PRKCD, VDAC1, NONO,
DCTN2, HARS1, RRM1, GOLGA2, TUBA1A, TUBB4A, SSR4, SRP68, ATP5PO, PLIN3, FKBP8, CNOT3, PABPC1, CCT6A, ACTN1, PSMD12, ERBB2, MED12, PSMD1, RUVBL1, HSPA2, ATP2B4, LRRC59, VARS1, DHCR7,
ACTN3, CARS1, TMEM33, SMC3, XPO5, CAND1, ERLIN2, THOC2, EIF3D, TUBA1C, SRPRB, MBD3, ARFGEF1, RPL14, PTPRF, ATR, RPS26P11, ATXN10, DNM1, YWHAB, USP7, FDFT1, ATAD3A, HSP90B1, CLPP,
DNAJB11, ATP1A1, MON2, DHRS7, GATAD2A, SDF2L1, ARHGEF2, ATAD1, ATP4A, MTA1, STT3A, SUCLA2, DARS1, GFPT1, PPP2CB, CHD4, PCBP2, MTA2, HAX1, HUWE1, ANO5, OGDH, PSMC5, IPO5, GTF3C3,
STAT2, GARS1, RPLP1, GNAT3, XPO1, CPT1A, CTNNA2, EXOC5, PELO, SPRR1A, FAR1, OLA1, M6PR, EIF4G3, PSMD6, ATP2A2, NLRX1, CUL4B, ALDH18A1, RAB1B, SEC61A1, PRR4, GDPD1, MTDH, MET,
COXFA4, ACSL4, PPP6R3, MAIP1, WDR6, LPCAT1, UQCRC2, VCP, RNH1, PPP1CC, MED15, LRRC8C, PIKFYVE, SEC23B, DPYSL2, SMC1A, CDC37, GNA12, KCTD12, MAGED2, AP3B1, PHLDA1, NELL1, MGME1, SEC22B,
MED13, CSE1L, NUCLEOLIN, SMARCB1, SUN2, AHNAK, TMEM161A, PHB1, ZWILCH, HSPA1B, ATP2B2, CYRIA, ATAD3B, GSTT1, MED4, SLC25A3, PSMD11, SLC25A6, XPOT, TECR, RPL24, CYB5R3, HNRNPF, CNOT10, RPS6KA2,
GNA13, MED20, CCT7, PSMD14, LMAN2, MED29, SCAMP3, HLA-A, DHX15, LARS1, RPS6KA3, SMC4, VPS35, NIBAN1, VIM, HNRNPD, VDAC2, SUSD1, GRK2, STXBP2, SH3BP1, XPO7, POLD1, YWHAQ, FAF2,
RDH13, CLCC1, ITGB4, DYNC1I2, COPB1, EEF1D, CAPN2, COPG2, AHCY, ATP2A1, SRP72, ELAVL1, VAC14, SLC25A10, ARHGEF7, PLS3, PSMC2, TIMM23, NDUFS2, DNM2, NSDHL, BUB3, LGR4, IFIH1, HSPA8,
AP2S1, CDC42EP1, SLC25A22, ATP5F1A, PI4KA, PPP1CA, SUMO2, MED17, PSMD7, CKAP4, GTF3C5, ABCD1, NUP210, RAI14, CDH1, RAB2A, DPM1, STAT3, RPS27, CSTA, NOP58, H1-10, YME1L1, MED26, UBC,
SF3B3, NCAPG, EEF2, CSDE1, MLF2, CTNND1, SLC25A19, TMED9, ACTN2, ITGB2, TFRC, SPAG5, KLC1, SDF4, TUFM, ATG7, MAT2A, H2AC1, GNAS, SEC61B, CAD, HNRNPU, MARS1, DNAJA4, PLS1,
ARL8B, RPL21, RFC3, RAB11A, NDUFS3, APOB, PRMT1, RUVBL2, YWHAG, ERGIC3, NDUFS1, GANAB, RPN1, QARS, ESYT2, APEH, TMPO, EIF4A1, DLST, COPG1, PCBP1, MICOS13, BABAM2, MED25, PRKAG1,
PRPF8, PGRMC2, ECPAS, RPS15, ATP5F1B, SLC25A21, AP2A1, SLC25A12, OSBPL8, RAB8A, COMT, GPAT4, ILKAP, SF3A1, RPS7, HM13, WDR77, HYOU1

Gene list: SLC7A5
solute carrier family 7 (amino acid transporter light chain, L system), member 5.  (NCBI Entrez Gene Database, 8140)
Link: http://www.ncbi.nlm.nih.gov/gene/8140
